Organism: Homo sapiens
Source: miEAA, miRWalk GO mature

microRNAs (31):
- hsa-let-7a-5p
- hsa-miR-100-5p
- hsa-miR-124-3p
- hsa-miR-1270
- hsa-miR-149-5p
- hsa-miR-181a-5p
- hsa-miR-193b-3p
- hsa-miR-26b-5p
- hsa-miR-299-3p
- hsa-miR-30b-5p
- hsa-miR-32-5p
- hsa-miR-320c
- hsa-miR-330-5p
- hsa-miR-335-5p
- hsa-miR-33a-5p
- hsa-miR-34c-5p
- hsa-miR-375-3p
- hsa-miR-484
- hsa-miR-504-5p
- hsa-miR-506-3p
- hsa-miR-522-3p
- hsa-miR-559
- hsa-miR-589-5p
- hsa-miR-615-3p
- hsa-miR-620
- hsa-miR-624-3p
- hsa-miR-744-5p
- hsa-miR-877-5p
- hsa-miR-92a-3p
- hsa-miR-93-5p
- hsa-miR-935

microRNA set: GO0007628 adult walking behavior
